# PMC9892020-41598 2023 28218 MOESM3 ESM.xlsx-Supplementary Table 2-D0 Down

Organism: Homo sapiens
Source: Enrichr library Rummagene signatures
Set type: gene sets mined from supplementary tables of open-access papers
Resource: https://rummagene.com/

Labelled down (115):
- RPLP0 (ribosomal protein lateral stalk subunit P0)
- PAXX (PAXX non-homologous end joining factor)
- ENSA (endosulfine alpha)
- MRPL51 (mitochondrial ribosomal protein L51)
- GABARAPL2 (GABA type A receptor associated protein like 2)
- STARD7 (StAR related lipid transfer domain containing 7)
- FCGR3A (Fc gamma receptor IIIa)
- ITGB3 (integrin subunit beta 3)
- S100A4 (S100 calcium binding protein A4)
- CNIH4 (cornichon family member 4)
- MYL12B (myosin light chain 12B)
- RPL7 (ribosomal protein L7)
- IFNGR1 (interferon gamma receptor 1)
- RPLP0P6 (ribosomal protein lateral stalk subunit P0 pseudogene 6)
- RPS23 (ribosomal protein S23)
- HOPX (HOP homeobox)
- RPS27 (ribosomal protein S27)
- CALR (calreticulin)
- SFT2D2 (SFT2 domain containing 2)
- FKBP1C (FKBP prolyl isomerase family member 1C)
- RPL34 (ribosomal protein L34)
- SDHD (succinate dehydrogenase complex subunit D)
- IL2RG (interleukin 2 receptor subunit gamma)
- S100A8 (S100 calcium binding protein A8)
- AIF1 (allograft inflammatory factor 1)
- SDHC (succinate dehydrogenase complex subunit C)
- PSME2 (proteasome activator subunit 2)
- RAB5IF (RAB5 interacting factor)
- RPL13A (ribosomal protein L13a)
- FKBP1A (FKBP prolyl isomerase 1A)
- RPL7A (ribosomal protein L7a)
- RPL31 (ribosomal protein L31)
- FCGR3B (Fc gamma receptor IIIb)
- ATP6V0E1 (ATPase H+ transporting V0 subunit e1)
- SMNDC1 (survival motor neuron domain containing 1)
- SELENOF (selenoprotein F)
- PPIB (peptidylprolyl isomerase B)
- BAK1 (BCL2 antagonist/killer 1)
- RPL27 (ribosomal protein L27)
- MMADHC (metabolism of cobalamin associated D)
- RPL30 (ribosomal protein L30)
- TOMM22 (translocase of outer mitochondrial membrane 22)
- HLA-DRB3 (major histocompatibility complex, class II, DR beta 3)
- RPS20 (ribosomal protein S20)
- VAMP8 (vesicle associated membrane protein 8)
- LSM6 (LSM6 homolog, U6 small nuclear RNA and mRNA degradation associated)
- COX5B (cytochrome c oxidase subunit 5B)
- ATP5MC3 (ATP synthase membrane subunit c locus 3)
- PGAM4 (phosphoglycerate mutase family member 4)
- ERH (ERH mRNA splicing and mitosis factor)
- IFITM3 (interferon induced transmembrane protein 3)
- MDH1 (malate dehydrogenase 1)
- BCL2A1 (BCL2 related protein A1)
- NDUFA1 (NADH:ubiquinone oxidoreductase subunit A1)
- POMP (proteasome maturation protein)
- SH3BGRL2 (SH3 domain binding glutamate rich protein like 2)
- SSR3 (signal sequence receptor subunit 3)
- RPS21 (ribosomal protein S21)
- PGAM1 (phosphoglycerate mutase 1)
- SMU1 (SMU1 DNA replication regulator and spliceosomal factor)
- HLA-DRB5 (major histocompatibility complex, class II, DR beta 5)
- SRP9 (signal recognition particle 9)
- RPS12 (ribosomal protein S12)
- SUMO2 (small ubiquitin like modifier 2)
- HLA-DRB4 (major histocompatibility complex, class II, DR beta 4)
- CDC26 (cell division cycle 26)
- TOMM7 (translocase of outer mitochondrial membrane 7)
- IFITM1 (interferon induced transmembrane protein 1)
- TMSB4X (thymosin beta 4 X-linked)
- BST2 (bone marrow stromal cell antigen 2)
- LDAF1 (lipid droplet assembly factor 1)
- LYZ (lysozyme)
- PRDX1 (peroxiredoxin 1)
- RPLP1 (ribosomal protein lateral stalk subunit P1)
- CCNG1 (cyclin G1)
- ATP5F1C (ATP synthase F1 subunit gamma)
- COMMD6 (COMM domain containing 6)
- RPS18 (ribosomal protein S18)
- POLR3GL (RNA polymerase III subunit GL)
- RPS3A (ribosomal protein S3A)
- RPS4X (ribosomal protein S4 X-linked)
- RPS24 (ribosomal protein S24)
- IFI27L2 (interferon alpha inducible protein 27 like 2)
- CD52 (CD52 molecule)
- CAPZA2 (capping actin protein of muscle Z-line subunit alpha 2)
- UQCRB (ubiquinol-cytochrome c reductase binding protein)
- HLA-DRB1 (major histocompatibility complex, class II, DR beta 1)
- PDIA3 (protein disulfide isomerase family A member 3)
- HINT1 (histidine triad nucleotide binding protein 1)
- CBX3 (chromobox 3)
- HMGN2 (high mobility group nucleosomal binding domain 2)
- PLAC8 (placenta associated 8)
- COP1 (COP1 E3 ubiquitin ligase)
- PSME1 (proteasome activator subunit 1)
- DBI (diazepam binding inhibitor, acyl-CoA binding protein)
- S100A9 (S100 calcium binding protein A9)
- UBC (ubiquitin C)
- CNIH1 (cornichon family member 1)
- LGALS1 (galectin 1)
- SEC61B (SEC61 translocon subunit beta)
- UBE2D2 (ubiquitin conjugating enzyme E2 D2)
- CLEC4E (C-type lectin domain family 4 member E)
- PGK1 (phosphoglycerate kinase 1)
- SEC61G (SEC61 translocon subunit gamma)
- MYL12A (myosin light chain 12A)
- IFI27 (interferon alpha inducible protein 27)
- NOP10 (NOP10 ribonucleoprotein)
- CLIC1 (CLIC family member 1)
- SIT1 (signaling threshold regulating transmembrane adaptor 1)
- PPIA (peptidylprolyl isomerase A)
- TMEM160 (transmembrane protein 160)
- JCHAIN (joining chain of multimeric IgA and IgM)
- IFI27L1 (interferon alpha inducible protein 27 like 1)
- COX7C (cytochrome c oxidase subunit 7C)
- RPS13 (ribosomal protein S13)

Study: PMC9892020
